microRNA set: TOR signaling
Species: Homo sapiens
Database: miEAA, miRPathDB GO Biological process mature

microRNAs (8):
hsa-miR-128-3p, hsa-miR-133a-3p, hsa-miR-133b, hsa-miR-138-5p, hsa-miR-27a-3p, hsa-miR-431-3p, hsa-miR-451a, hsa-miR-494-3p
